ZNF555 (zinc finger protein 555)
Homo sapiens, ChEA3 tissue library, pancreas

Content: genes co-expressed with the factor in samples of this tissue

Co-expressed genes (300):
ZNF483, ZNF451, LRRC37B, LRP2BP, GPATCH2L, ZNF264, PTBP2, ZNF570, RICTOR, ELF2, ZNF460, SAR1B, RGPD6, DNAL1, RASGEF1B, RIMS2, MCPH1, AKAP6, ZNF442, TRPM6, PER2, RPP14, DRC5, RGPD8, ZNF529,
HAPSTR1, TULP4, ZNF655, PALS2, ATP6V0A2, UGGT2, IRAK1BP1, ULK4, ZNF774, KCNAB1, MEGF11, SMG1P3, PHLPP2, PCM1, ICA1L, ZNF639, TET2, SMG1P1, ZC3H14, JMJD1C, NIM1K, DCAF16, MDM4, CPEB4, ZNF791,
OPRM1, DSCAM, RP11-216M21.1, MAGI2, ZNF292, KLHL11, ZNF554, BIRC6, XKR4, RAB21, ZNF557, HLF, XRN1, SCN8A, DAPK2, CTD-2554C21.2, UNC80, PPP2R2B, ARHGAP5, FAM135B, PDE4D, VPS13C, ZNF407, SIAH1, PRXL2C,
ZNF543, RAB39A, HYDIN2, DNAH7, ZNF571, CNKSR3, ANKRD36BP2, LCOR, ZNF382, ZNF419, TIGD1, RAB33B, DCDC1, DENND4A, ALMS1, DOP1A, AGO3, PABPC1P11, RP11-226E21.4, YTHDC2, ZNG1F, SPATA6L, SLC35F4, DNAH6, HELZ,
FAM167A, ZNF548, KMT2C, BRAF, PDE12, CNTNAP5, SMG1P4, ZSCAN25, PHF3, HERC1, NEK10, UBE3A, SOX5, HSPA8P19, SERPINA10, ZDBF2, EPC1, HYDIN, TSPYL2, RUFY3, REV3L, CACNB2, SETBP1, CEP97, ZNF746,
SLC7A14, NEBL, ASB15, COX18, USF3, ZNF776, EML5, KANSL1L, POU6F2, RP11-104H15.12, RLF, ZC3H6, WDR20, CLASP2, SPATA31G1, DYRK1A, CCT6B, AVL9, ATXN7, ABCC9, C1QTNF7, RP11-392A14.9, OPALIN, ORC4, TOGARAM1,
RNF150, MTPAP, RALGAPA1P1, AC004893.10, ZNF19, TRIM67, ADGRV1, ZNF585B, SENP5, ZNF773, SNTG2, UPB1, STXBP5L, DDHD1, MYO16, RBSN, FAM241A, PBOV1, WHAMMP2, SLCO5A1, SENP6, ZNF136, NFX1, SAMD8, CIART,
PLEKHA1, BCLAF1, ACR, ZNF844, SNIP1, TRIM33, REL, TAC4, EVI5, PIK3C3, KCNJ13, ZNF426, ZBTB37, PDZD8, CEP85L, PARGP1, BSN, TECTA, YAF2, SDE2, JMY, RP11-157L3.11, CA10, ASH1L, ZNF549,
UBE2D3, ESR2, APC, RP11-153M7.3, WHAMMP3, PSMD6, PLCXD2, ZNF778, NUTM2HP, ZNF516, EYS, FBXO36, SEPTIN7P2, SYNE1, ZNF134, RP11-428P16.2, BTBD3, NDUFAF5, SALL4P6, MBD5, ACKR2, CEP68, GPALPP1, MAP4K3, MTRNR2L1,
FAM47E, DCAF4L1, RP11-12A20.7, BRAP, ZBTB10, ST18, POLK, EML6, NDUFS1, FAM171B, CSNK1G1, PPP3R2, AGXT, NRXN1, RALGAPA1, NPM1P26, MAP3K4, IBTK, NPAP1, RGS17, SACK1F, FAM204A, ZNF75BP, NUTM2E, RP11-571F15.2,
KCNJ9, BTBD18, EFCAB5, SLC4A5, DAO, CHRM5, R3HCC1L, AAK1, CACNA1D, USP49, ZNF667, USP45, UTS2B, CREBRF, NPM1P30, ZNF490, LINC00680, RAB30, RP11-75A9.3, ALK, ZNF439, MASP2, HADHAP1, MTND5P26, LZTFL1,
SNTG1, ZNF527, SPRED3, ZNF788P, OLA1P3, ZNF644, GNRHR2, CYB5D1, RP11-484L7.2, CYP8B1, ZNF585A, NPHP1, INO80D, WHAMM, CERKL, FOXP1, RP11-1023L17.1, PDE6A, ZNF675, LRRC49, RMP64, PLCD4, ZNF700, NHLRC2, RP11-144M17.1
